Organism: Rattus norvegicus
Source: Rat Genome Database, Mammalian Phenotype annotations

Genes whose perturbation gives this phenotype (1):
- Srebf1 (sterol regulatory element binding transcription factor 1): PMID:18071061

Further genes annotated to more specific terms (8):
Apoe Atp7b Cfb Fmr1 Gja8 Gla Htr7 Zbtb16

Phenotype: decreased cholesterol level
less than normal amount in the body of the principal sterol of vertebrates and the precursor of many steroids, including bile acids and steroid hormones; it is a component of the plasma membrane lipid bilayer and of plasma lipoproteins and can be found in all animal tissues
Identifier: MP:0003983
Synonyms: reduced cholesterol level
Parent terms: is a abnormal cholesterol level; is a decreased sterol level
Child terms with annotated genes: decreased circulating cholesterol level (8); decreased liver cholesterol level (2)
